microRNA: hsa-miR-18a-3p
Species: Homo sapiens
Database: DIANA-TarBase v9

Targets supported by CLASH (10):
- VTI1A (vesicle transport through interaction with t-SNAREs 1A)
- EGLN3 (egl-9 family hypoxia inducible factor 3)
- XPO4 (exportin 4)
- UBB (ubiquitin B)
- METTL17 (methyltransferase like 17)
- PPIA (peptidylprolyl isomerase A)
- ADAD2 (adenosine deaminase domain containing 2)
- ANO3 (anoctamin 3)
- SHQ1 (SHQ1, H/ACA ribonucleoprotein assembly factor)
- WNK1 (WNK lysine deficient protein kinase 1)

Targets supported by CLASH, PAR-CLIP (3):
HNRNPUL1 RPL28 SLC38A2

Targets supported by HITS-CLIP (85):
CHST15, PPP2R2D, PPP1R9B, HSPA12A, EFNA1, UGGT1, XNDC1N-ZNF705EP-ALG1L9P, MTRF1, ENSG00000273217, HIC2, ASXL3, WIPI2, SNX12, BBX, PAM, TYW3, MED24, DMD, HCFC2, TDRD3, ENSG00000286001, SCAMP5, CALM3, CHD3, AKAP11,
ZFP36L2, YPEL3, SEC31A, UQCRC1, MMP14, RHOB, SDHA, SLIT2, GPRC5A, ATOX1, CENPO, DNMT1, ARFIP2, SLC11A2, SPCS3, C1orf216, MAP2, GNAI3, KAT5, CITED2, MOGS, SUGP2, SERINC1, PSAP, FBXW2,
LONP2, THAP7, FEN1, STRA6, TONSL, ANKRD17, LOC128031832, KBTBD6, RBFOX2, CELF4, ARPC5, RHOU, USP32, MMP2, RABL6, WASF1, ERO1A, XNDC1N, HNRNPDL, CDH4, CS, ENSG00000288841, GLCE, EEF2K, SYNRG,
ELOVL1, THRA, SPTAN1, PRICKLE3, PRRC2B, KIF5B, GSK3B, CDC123, WDR47, MCL1

Targets supported by HITS-CLIP, PAR-CLIP (20):
- EIF3A (eukaryotic translation initiation factor 3 subunit A)
- KMT2D (lysine methyltransferase 2D)
- EIF4G1 (eukaryotic translation initiation factor 4 gamma 1)
- CHD7 (chromodomain helicase DNA binding protein 7)
- EDC4 (enhancer of mRNA decapping 4)
- GTF2A1 (general transcription factor IIA subunit 1)
- SRRM2 (serine/arginine repetitive matrix 2)
- LLGL1 (LLGL scribble cell polarity complex component 1)
- STXBP5 (syntaxin binding protein 5)
- USP3 (ubiquitin specific peptidase 3)
- PAWR (pro-apoptotic WT1 regulator)
- CDV3 (CDV3 homolog)
- GET3 (guided entry of tail-anchored proteins factor 3, ATPase)
- STK24 (serine/threonine kinase 24)
- URB1 (URB1 ribosome biogenesis factor)
- GLS (glutaminase)
- PHLDB2 (pleckstrin homology like domain family B member 2)
- PLEC (plectin)
- ANKRD52 (ankyrin repeat domain 52)
- RAPGEF6 (Rap guanine nucleotide exchange factor 6)

Targets supported by HITS-CLIP, qCLASH (1):
- SCAF1 (SR-related CTD associated factor 1)

Targets supported by PAR-CLIP (778):
ABCB10, ABCC5, ABCF2, ABHD6, ACIN1, ACTN1, ACTN4, ACVR2B, ADAMTS1, ADAMTS14, ADNP, AEN, AFG3L2, AGFG1, AGO2, AHCYL1, AHSA1, AKAP12, AKAP9, AKIRIN1, AMOTL2, ANKHD1, ANKHD1-EIF4EBP3, ANKRD11, ANKZF1,
ANP32A, ANXA3, AP1G1, AP2B1, AP3D1, APOLD1, APP, ARCN1, AREL1, ARF4, ARGLU1, ARHGAP10, ARHGEF18, ARID1A, ARID5B, ARIH1, ARK2N, ARL1, ARNT, ARPC1A, ARPC2, ASAP1, ASH1L, ATF4, ATF5,
ATG12, ATG16L1, ATP1B1, ATP2A2, ATP5PB, ATP8B2, ATR, ATXN1L, ATXN3, AUP1, BACH1, BAG4, BAZ2A, BCORL1, BCR, BICD2, BICDL1, BMS1, BNC2, BPTF, BRD3, BRMS1, BRWD1, BTBD1, BTBD7,
BTG1, C1QBP, CALM2, CALR, CAMTA2, CANX, CAP1, CARF, CASP7, CBX3, CBX5, CCDC120, CCDC47, CCN1, CCND1, CCNT2, CCT2, CCT3, CCT6A, CCT7, CCT8, CD151, CD9, CDC20, CDC5L,
CDK2, CDK8, CDK9, CDKN1A, CEBPB, CENPF, CEP76, CFAP53, CHD4, CHD5, CHD8, CHD9, CHERP, CHML, CHPF2, CIC, CKB, CLASRP, CLCN6, CLMN, CMBL, CNBP, CNIH4, CNOT1, CNOT12,
CNOT3, CNOT6, COA5, COG2, COG8, COL6A1, COPZ1, CPEB4, CPLX1, CPSF6, CREB1, CREB3L2, CREBBP, CREBRF, CREBZF, CSDE1, CSNK1G3, CSNK2A2, CSNK2A3, CSPP1, CTDSPL2, CTNNB1, CTNND1, CUL3, CYP51A1,
CYTH3, DAB2IP, DAG1, DAZAP1, DBN1, DCAF7, DCTN5, DDHD1, DDR1, DDX17, DDX20, DDX23, DDX42, DENND5A, DHCR24, DHRS3, DHX30, DHX38, DIAPH1, DKK1, DNAAF5, DNAJB12, DNAJC11, DNAJC14, DNAJC3,
DNM2, DOCK4, DOCK7, DOCK9, DONSON, DPYSL4, DSP, DTD2, DUSP16, DYNC1H1, DYRK1A, DYRK2, EBNA1BP2, EEF2, EFHD2, EGFR, EGR1, EHBP1L1, EHD1, EHD2, EI24, EIF4G3, EIF5, ELOA, EML4,
EP400, EPC1, EPHA2, EPRS1, EPS8L2, ERC1, ERC2, ERP44, ESCO2, ESRP1, ESRP2, EVA1C, EXOSC10, EZR, FAM120A, FAM168B, FAM177B, FAM193B, FAM53C, FAM8A1, FAT1, FBRS, FBXL18, FBXL19, FBXW7,
FHIP1B, FHIP2A, FKBP10, FMR1, FNBP1, FNDC3B, FOXJ2, FOXJ3, FOXK1, FOXO6, FUBP1, FUS, G3BP1, GABARAPL1, GALNT2, GARRE1, GCA, GDF9, GEMIN5, GHITM, GID4, GINS3, GIT1, GJB3, GLG1,
GMPS, GNB1, GNG12, GNL2, GOLGA7, GOT1, GPHN, GPI, GPR174, GPR180, GPRIN1, GPS1, GRB2, GRIPAP1, GRK2, GRWD1, GSE1, GTF2F1, GTF3C4, H1-2, H1-4, H2AC8, H4C1, H4C15, H4C3,
H4C5, HBP1, HDLBP, HGS, HIF1A, HIF1AN, HIPK3, HIST2H3PS2, HK1, HM13, HMGA1, HMGA2, HMGCS1, HMOX2, HNRNPA2B1, HNRNPM, HNRNPR, HNRNPUL2, HOXA3, HOXA6, HP1BP3, HSP90AB1, HSPA13, HSPA5, HSPA8,
HUWE1, HYCC2, IFNLR1, IGF2BP2, IGSF9, IKZF4, INPP4A, IRF2BP2, IRS1, IRS2, ITGA3, ITGB4, ITPK1, ITPR3, ITPRID2, JADE2, JAK1, JARID2, JCAD, JMJD6, JPH1, KANSL3, KAT6A, KBTBD2, KCTD10,
KCTD15, KDM2A, KDM5B, KHDRBS1, KIAA0232, KIF1C, KIF20A, KIF2C, KIFC3, KITLG, KLC1, KLC4, KLF13, KLHL11, KLHL18, KLHL36, KMT2B, KPNA1, KPNA6, KPNB1, KRI1, LAMB1, LARP1, LARP4, LARP4B,
LARS2, LCOR, LCORL, LDB1, LEF1, LMX1B, LOC112694756, LOC128125822, LONP1, LPP, LRATD2, LRBA, LRRFIP2, LSM14A, LSR, MAFG, MAGI3, MAN2A1, MAP3K10, MAP3K11, MAP3K3, MAP4K3, MAP7D3, MAPK1IP1L, MAPRE3,
MARCHF9, MARCKSL1, MARK3, MAST1, MAT2A, MBNL1, MCM4, MDN1, MECP2, MED12L, MED13L, MED25, MEF2D, METTL16, MGA, MICALL1, MIDEAS, MIDN, MIEF1, MINK1, MKI67, MKNK1, MLXIP, MMP15, MPLKIP,
MPRIP, MRPL44, MSL2, MTA3, MTARC1, MTHFD2, MTMR4, MTPN, MTSS2, MYH14, MYH9, MYL6, MYO10, MYO1C, MYO1E, MYOF, N4BP3, NAA40, NAA50, NACA, NACA2, NADK2, NBEAL2, NBR1, NCAPD2,
NCOR2, NDEL1, NDUFAF5, NDUFB9, NEK1, NELFB, NELFCD, NFIB, NFKBIA, NFRKB, NFYC, NIBAN2, NIN, NKD1, NLE1, NMU, NOL4L, NOLC1, NONO, NOP58, NOTCH1, NOTCH2, NR1D1, NR1D2, NSD1,
NSD3, NSMCE2, NSMCE3, NSMF, NT5E, NUDC, NUP42, NUP58, ORMDL3, PA2G4, PABPC1, PACS2, PAF1, PAIP2, PALLD, PALM2AKAP2, PANK1, PAXBP1, PCDH7, PCMTD1, PDCL, PDP1, PDRG1, PDZD8, PEAK1,
PFAS, PFKL, PGS1, PHF12, PHF19, PHF3, PI4KB, PIEZO1, PIMREG, PINK1, PKM, PKN1, PKN3, PLAU, PLCXD2, PLEKHA2, PLEKHA7, PLEKHM2, PLXNA1, POLH, POLR2A, POLR2B, POLR3F, POU2F1, PPAN-P2RY11,
PPM1B, PPM1G, PPP1R15A, PPP1R37, PPP2CA, PPP2R5D, PPP4C, PPP4R2, PRCC, PRDM1, PRDX1, PREB, PRIM1, PRKCB, PRKD2, PRMT1, PRPF3, PRPF6, PRPF8, PRR12, PRRC2A, PRRC2C, PRUNE1, PSMB2, PSMC4,
PSMD13, PSMD2, PSMD8, PSME4, PTBP2, PTMA, PXN, RAB11A, RAB11FIP1, RAB11FIP2, RAB11FIP4, RAB18, RAB6B, RAD21, RAD23B, RAD51D, RALGPS1, RANBP10, RANBP2, RASAL1, RBBP4, RBBP5, RBFA, RBM10, RBM12,
RBM14, RBM15B, RBM23, RBM26, RBM33, RBPJ, RBSN, RC3H2, RECQL4, REV1, RFX7, RGP1, RHEB, RHEBL1, RHOT1, RICTOR, RIF1, RIMS1, RIOK1, RIPK4, RLF, RLIM, RMND5A, RND1, RNF34,
RNF4, RNF40, RNF6, RPA1, RPL18, RPL26, RPL3, RPL35A, RPL7A, RPN2, RPRD1B, RPS11, RPS19BP1, RRBP1, RRS1, RSBN1L, RUFY2, SACS, SAR1A, SARS1, SART3, SASS6, SCAF4, SCAMP2, SCD,
SCD5, SCYL1, SEPTIN11, SERPINE2, SETD1A, SETD1B, SETX, SF3A1, SF3A2, SF3A3, SF3B2, SF3B3, SGSM3, SGTA, SH3GL1, SHC1, SHTN1, SIN3A, SLC16A1, SLC16A6, SLC1A5, SLC25A3, SLC25A36, SLC25A46, SLC25A6,
SLC35E1, SLC35F6, SLC39A10, SLC39A14, SLC75A1, SLCO4A1, SLTM, SMAD3, SMAD5, SMARCC1, SMC1A, SMG1, SMNDC1, SMOX, SMTN, SNAP23, SNRK, SNRNP200, SNRPB, SNRPD2, SOCS5, SP1, SP3, SPAG5, SPATS2L,
SPECC1, SPEN, SPTBN1, SPTY2D1, SRGAP1, SRP14, SRRM1, SRRT, SRSF10, SRSF6, SS18, SSRP1, ST3GAL1, STAM, STAT2, STK38L, STK4, STX3, SUN1, SUPT16H, SUPT6H, SWAP70, SYMPK, SZRD1, TAB2,
TACSTD2, TADA2B, TADA3, TAF15, TAF5, TAF8, TAOK1, TAOK2, TARS1, TBC1D23, TCERG1, TCF20, TCF3, TENT4B, TENT5C, TERF2IP, TESK1, TET3, THRAP3, TJP3, TMED7, TMEM167B, TMEM248, TMEM51, TMPO,
TNRC18, TNRC6A, TNRC6C, TOB1, TOMM40, TOP1, TOPBP1, TP53INP1, TPM4, TPR, TPX2, TRAF4, TRAF7, TRAM1, TRAPPC10, TRAPPC5, TRIB1, TRIM2, TRIM23, TRIM41, TRIM71, TRRAP, TSC22D1, TTC14, TTC17,
TULP4, TXNL1, TYRO3, U2AF2, UBA1, UBAP2L, UBN1, UBR5, UBTD2, UBTF, UGCG, UGP2, UNC5B, UQCRB, URGCP, USP22, UTP6, VCP, VIM, WBP2, WDR33, WDR45B, WEE1, WTAP, WWC1,
XPO7, XRCC6, YEATS4, YTHDF2, ZBTB1, ZBTB34, ZBTB7B, ZC3H13, ZC3H7B, ZCCHC14, ZCCHC8, ZFAT, ZFHX3, ZFR, ZMYM2, ZMYM3, ZNF121, ZNF281, ZNF451, ZNF552, ZNF618, ZNF644, ZNF687, ZNF710, ZNF740,
ZNF776, ZNF778, ZNFX1

Targets supported by PAR-CLIP, qCLASH (14):
NAA16 XRN2 RPL5 KMT2A TUBB4B RPS6KB2 CTR9 TIAL1 BAG6 MAGOH CPS1 ATP5F1B DAZAP2 FLNA

Targets supported by qCLASH (63):
COG3, SDC3, SEPTIN10, PNPLA2, PVR, MALT1, CRIPT, RPS6KA1, RAD51C, TMX2-CTNND1, PUF60, SACK1D, PNN, GDF11, RIC8A, TPI1, EPOP, ENSG00000285641, TIMM23, GALNT14, GNA13, GAPDH, MPZL1, ATP1A1, MT-ATP6,
FHIP2B, GSTZ1, EHHADH, RAB13, GRINA, CHD2, DUS1L, PTGFRN, SPRYD3, CLTC, KCND2, PDIA6, IDE, DYNC2LI1, NAB2, WDR26, HIC1, RAB8B, SNRPF, PTGES3L-AARSD1, RPS6KA4, SUCLA2, PTBP1, COXFA4, PFKP,
RPL31, PCDHA8, RPL11, ARL4C, SLC7A5, EIF3I, CD44, SNRNP27, NBAS, PHLDA1, SRSF4, DYNC2I1, RNF7
